Gene set: Lung v1-L2-CD4+ Naive T
Species: Homo sapiens
Database: Enrichr library Azimuth 2023
Set type: marker genes of a cell type
Resource: https://azimuth.hubmapconsortium.org/

Genes (9):
TSHZ2, LTB, CCR7, IL23A, NOSIP, ATF7IP2, TSR1, SIRPG, LEF1
